# triglyceride-rich lipoprotein particle clearance

Organism: Danio rerio
Source: Gene Ontology annotations
Aspect: biological process
Evidence codes: ISS sequence or structural similarity

The process in which a triglyceride-rich lipoprotein particle is removed from the blood via receptor-mediated endocytosis and its constituent parts degraded.

Genes annotated directly (1):
- apoeb (apolipoprotein Eb): involved in, ISS

Further genes annotated to more specific terms (1):
apoc2

Identifier: GO:0071830
Parent terms: is a plasma lipoprotein particle clearance
Child terms with annotated genes: chylomicron remnant clearance (2); intermediate-density lipoprotein particle clearance (1)
